Organism: Mus musculus
Source: miEAA, GO Annotations indirect mature

microRNAs (17):
- mmu-miR-1192
- mmu-miR-140-5p
- mmu-miR-142a-5p
- mmu-miR-146a-5p
- mmu-miR-154-5p
- mmu-miR-15a-5p
- mmu-miR-200c-3p
- mmu-miR-26a-5p
- mmu-miR-340-5p
- mmu-miR-344d-3p
- mmu-miR-344e-3p
- mmu-miR-369-3p
- mmu-miR-374b-5p
- mmu-miR-410-3p
- mmu-miR-495-3p
- mmu-miR-541-5p
- mmu-miR-758-3p

microRNA set: notochord morphogenesis (GO:0048570)
